Organism: Homo sapiens
Source: Probes & Drugs

Targets (4):
- DHFR (dihydrofolate reductase): biochemical pActivity 6.52
- FOLA: biochemical pActivity 5.43
- THYA: biochemical pActivity 7.85
- TYMS (thymidylate synthetase): biochemical pActivity 8.33

Compound: PD080999
